Organism: Xenopus tropicalis
Source: Gene Ontology annotations
Aspect: biological process
Evidence codes: IEA electronic annotation

Genes annotated directly (1):
- vps35 (VPS35 retromer complex component): acts upstream of or within, IEA

Further genes annotated to more specific terms (7):
rab11a, erbin, lrrc1, grip1, grip2, scrib, lrrc7

GO term: neurotransmitter receptor transport, endosome to plasma membrane
The directed movement of neurotransmitter receptor from the endosome to the plasma membrane in transport vesicles.
Identifier: GO:0099639
Parent terms: is a neurotransmitter receptor transport to plasma membrane; is a endosome to plasma membrane protein transport
Child terms with annotated genes: neurotransmitter receptor transport, endosome to postsynaptic membrane (7)
